Organism: Homo sapiens
Source: Enrichr library DSigDB
Set type: genes related to a drug: targets, kinase assay hits, perturbation signatures and literature links
Resource: http://tanlab.ucdenver.edu/DSigDB/DSigDBv1.0/

Genes (23):
- ABCB1 (ATP binding cassette subfamily B member 1)
- AHR (aryl hydrocarbon receptor)
- AR (androgen receptor)
- ATAD5 (ATPase family AAA domain containing 5)
- BAZ2B (bromodomain adjacent to zinc finger domain 2B)
- CBX1 (chromobox 1)
- CYP19A1 (cytochrome P450 family 19 subfamily A member 1)
- EHMT2 (euchromatic histone lysine methyltransferase 2)
- ESR1 (estrogen receptor 1)
- GLS (glutaminase)
- GMNN (geminin DNA replication inhibitor)
- KCNH2 (potassium voltage-gated channel subfamily H member 2)
- KDM4A (lysine demethylase 4A)
- KPNB1 (karyopherin subunit beta 1)
- MAPT (microtubule associated protein tau)
- MPHOSPH8 (M-phase phosphoprotein 8)
- NR1I2 (nuclear receptor subfamily 1 group I member 2)
- NR3C1 (nuclear receptor subfamily 3 group C member 1)
- RAN (RAN, member RAS oncogene family)
- SLC18A2 (solute carrier family 18 member A2)
- SNUPN (snurportin 1)
- TDP1 (tyrosyl-DNA phosphodiesterase 1)
- THPO (thrombopoietin)

Gene set: reserpine TTD 00010547
